# abnormality of the alveolar ridges

Organism: Homo sapiens
Source: Harmonizome dataset HPO Gene-Disease Associations
Set type: phenotype
Association: gene-phenotype associations by mapping disease genes to disease phenotypes
Measurement: association by data aggregation

Any abnormality of the alveolar ridges (on the upper or lower jaws). The alveolar ridges contain the sockets (alveoli) of the teeth. (Human Phenotype Ontology, HP_0006477)

Genes (18):
ARX, ASXL1, CD96, CTSC, DHCR24, DHCR7, DIS3L2, EIF4A3, EVC, EVC2, FIG4, GJA1, GNPTAB, GPC3, IRF6, OFD1, TBX15, ZC4H2

Link: http://compbio.charite.de/hpoweb/showterm?id=HP:0006477
